cytosolic proteasome complex (GO:0031597)
Caenorhabditis elegans, WormEnrichr library GO Cellular Component AutoRIF Predicted zscore

Set type: genes predicted for the term from their co-expression with genes already linked to it

Genes (200):
aakg-5, acbp-5, adbp-1, aho-3, air-1, anat-1, arl-8, arv-1, atp-4, B0001.4, blos-4, btb-19, C02F5.13, C04B4.2, C05C10.5, C09G9.1, C14C11.7, C16C10.1, C17G10.13, C27H6.8, C34C12.8, C36A4.4, C47B2.2, C49C3.6, cash-1,
ccz-1, cfim-1, chk-1, cks-1, cpsf-4, cyb-2.1, D1007.4, D2005.7, D2030.8, daf-18, dbt-1, dhfr-1, dib-1, dnc-6, dnj-9, dvc-1, ekl-4, evl-18, F07H5.10, F19F10.11, F25H2.4, F31B9.3, F32D1.7, F32D8.4, F35C11.5,
F42A10.5, F47D12.9, F48A11.4, F48C1.5, F52B11.2, F53F10.8, F54D10.5, F58B3.6, fath-1, fdx-2, fem-2, fnta-1, fog-1, frh-1, gcc-2, gln-6, gras-1, H14E04.2, him-14, his-74, hxk-1, idha-1, intk-1, K04G7.1, K05C4.7,
lap-2, let-607, let-70, lin-54, lmd-1, lsy-22, ltah-1.1, M01E5.3, M01E5.4, mage-1, mdt-10, mei-1, mek-1, mex-5, mff-2, mom-5, mpk-1, mrg-1, nabp-1, natc-3, nfyb-1, npp-18, nprl-3, nse-1, nyn-2,
oma-1, ooc-3, orc-2, otub-1, pal-1, par-5, pas-6, pbs-2, pbs-4, pdp-1, pfn-1, pgm-3, pie-1, pigc-1, pigu-1, plin-1, plp-1, pos-1, pph-4.2, pph-6, pqn-51, prom-1, prx-14, psf-3, pyk-1,
R02F2.4, R13A5.7, rab-6.1, rec-8, rft-2, rib-2, rnf-5, rnh-1.2, rnp-1, rpb-5, rpn-3, rpn-7, rpt-1, rpt-4, rsp-4, sam-4, sao-1, saps-1, set-14, slrp-1, snpn-1, snr-1, spat-1, spcs-2, sqv-3,
strd-1, sup-17, T01C3.2, T02E1.2, T12G3.6, T13F2.2, T13F2.6, T20F5.6, T23F2.5, T27A8.2, taf-10, tag-266, tag-321, tdpt-1, tram-1, ubc-13, ubc-9, ubxn-4, unc-61, W02D3.4, W02D9.4, W06D11.3, W08E12.7, W09G3.8, wdr-12,
wdr-20, wdr-4, xpo-2, Y105E8A.14, Y11D7A.7, Y37E11AM.2, Y39B6A.13, Y48G10A.2, Y4C6B.1, Y50D4C.6, Y52E8A.2, Y54G11A.9, Y57G11C.33, Y65B4BL.7, Y66D12A.21, Y73B6BL.23, Y73E7A.6, Y75D11A.3, Y87G2A.18, ZC53.1, ZK616.5, ZK632.10, ZK632.9, ZK856.11, ztf-8
